Disease: Usher syndrome type 1B
Species: Caenorhabditis elegans
Database: Alliance of Genome Resources disease annotations
Description: An Usher syndrome type 1 that has material basis in homozygous or compound heterozygous mutation in the MYO7A gene on chromosome 11q13.
Identifier: DOID:0070655
Synonyms: USH1B; Usher syndrome type IB
Parent terms: is a Usher syndrome type 1
Evidence codes: IEA electronic annotation

Associated genes (1):
- hum-6 (Unconventional myosin heavy chain 6): implicated via orthology, IEA based on MYO7A (Hsa), Myo7a (Rno)
